Relations of Homo sapiens ACTR3B in curated interaction databases, through Pathway Commons

ACTR3B interacts with ACADL (BioGRID) [PMID 33961781]; ACTR2 (IntAct/BioGRID) [PMID 17353931, 24981860, 28514442, 29568061, 33961781, 35271311]; ACTR3 (IntAct/BioGRID) [PMID 24981860, 28514442, 33961781]; AKAP9 (IntAct) [PMID 17353931]; ARPC1A (IntAct/BioGRID) [PMID 17353931, 24981860, 26186194, 28514442, 33961781]; ARPC1B (IntAct/BioGRID) [PMID 17353931, 24981860, 26186194, 28514442, 29568061, 33961781]; ARPC2 (IntAct/BioGRID) [PMID 17353931, 24981860, 28514442, 29568061, 33961781, 35271311]; ARPC3 (IntAct/BioGRID) [PMID 17353931, 24981860, 26186194, 28514442, 29568061, 33961781 and 1 more]; ARPC3P1 (BioGRID) [PMID 17353931]; ARPC4 (IntAct/BioGRID) [PMID 17353931, 24981860, 28514442, 29568061, 33961781]; ARPC5 (IntAct/BioGRID) [PMID 17353931, 24981860, 28514442, 29568061, 33961781]; ARPC5L (IntAct/BioGRID) [PMID 17353931, 24981860, 28514442, 33961781]; C10orf88 (BioGRID) [PMID 33961781]; CALD1 (BioGRID) [PMID 35271311]; CAPZB (BioGRID) [PMID 35271311]; CCAR2 (IntAct/BioGRID) [PMID 17353931]; CCT2 (IntAct/BioGRID) [PMID 28514442, 33961781]; CCT3 (IntAct/BioGRID) [PMID 28514442, 33961781]; CCT4 (IntAct/BioGRID) [PMID 28514442, 33961781]; CCT6A (IntAct/BioGRID) [PMID 28514442, 33961781]; CCT7 (IntAct/BioGRID) [PMID 28514442, 33961781]; CCT8 (IntAct/BioGRID) [PMID 28514442]; CDK4 (IntAct/BioGRID) [PMID 17353931]; CDKN2A (IntAct) [PMID 17353931]; CFTR (IntAct/BioGRID) [PMID 26618866].
ACTR3B interacts with CHURC1 (IntAct/BioGRID) [PMID 24981860, 28514442, 33961781]; CMSS1 (BioGRID) [PMID 33961781]; DSCR9 (IntAct) [PMID 35914814]; ENO1 (BioGRID) [PMID 35271311]; EXOC5 (IntAct/BioGRID) [PMID 21988832]; FAM133A (BioGRID) [PMID 33961781]; HMGN1 (BioGRID) [PMID 33961781]; KIF2C (BioGRID) [PMID 33961781]; MCM2 (BioGRID) [PMID 25963833]; MSC (BioGRID) [PMID 33961781]; MYH1 (IntAct) [PMID 17353931]; NCKIPSD (BioGRID) [PMID 33961781]; NDP (BioGRID) [PMID 33961781]; NUPR1 (BioGRID) [PMID 32780723]; OSBPL3 (IntAct/BioGRID) [PMID 28514442, 33961781]; PAN2 (BioGRID) [PMID 23398456]; PDCL (IntAct/BioGRID) [PMID 28514442]; PSMD3 (IntAct) [PMID 17353931]; PUS7 (BioGRID) [PMID 33961781]; RBL1 (IntAct) [PMID 17353931]; RECQL4 (BioGRID) [PMID 29229926]; RPS4Y1 (BioGRID) [PMID 33961781]; RSRC1 (HPRD) [PMID 16169070]; RTRAF (BioGRID) [PMID 26344197]; SBNO1 (BioGRID) [PMID 33961781].
ACTR3B interacts with SEPTIN9 (BioGRID) [PMID 35271311]; SLC25A41 (BioGRID) [PMID 33961781]; STK4 (BioGRID) [PMID 35271311]; TCP1 (IntAct/BioGRID) [PMID 28514442, 33961781]; TFAP4 (BioGRID) [PMID 33961781]; TMEM33 (IntAct) [PMID 17353931]; TUBD1 (BioGRID) [PMID 33961781]; TWF2 (IntAct/BioGRID) [PMID 17353931]; XPO1 (BioGRID) [PMID 26673895].
ACTR3B is in a complex with ACTR2 (IntAct) [PMID 14681455, 26655834, 32661131]; ARPC1A (IntAct) [PMID 14681455, 26655834, 32661131]; ARPC1B (IntAct) [PMID 14681455, 26655834, 32661131]; ARPC2 (IntAct) [PMID 14681455, 26655834, 32661131]; ARPC3 (IntAct) [PMID 14681455, 26655834, 32661131]; ARPC4 (IntAct) [PMID 14681455, 26655834, 32661131]; ARPC5 (IntAct) [PMID 14681455, 26655834, 32661131]; ARPC5L (IntAct) [PMID 14681455, 26655834, 32661131].